Set: German syndrome
Species: Homo sapiens
Database: Enrichr library Rare Diseases AutoRIF Gene Lists
Set type: genes associated with a disease
Resource: https://amp.pharm.mssm.edu/geneshot/

Genes (104):
- NF1 (neurofibromin 1)
- C2 (complement C2)
- POMC (proopiomelanocortin)
- NODAL (nodal growth differentiation factor)
- FIP1L1 (factor interacting with PAPOLA and CPSF1)
- IK (IK cytokine)
- APP (amyloid beta precursor protein)
- SCD (stearoyl-CoA desaturase)
- INA (internexin neuronal intermediate filament protein alpha)
- LOXL1 (lysyl oxidase like 1)
- POLE (DNA polymerase epsilon, catalytic subunit)
- TP53 (tumor protein p53)
- MSH6 (mutS homolog 6)
- MLH1 (mutL homolog 1)
- WT1 (WT1 transcription factor)
- KIT (KIT proto-oncogene, receptor tyrosine kinase)
- MTOR (mechanistic target of rapamycin kinase)
- DPP4 (dipeptidyl peptidase 4)
- RET (ret proto-oncogene)
- FAP (fibroblast activation protein alpha)
- APC (APC regulator of Wnt signaling pathway)
- BRCA2 (BRCA2 DNA repair associated)
- GAL (galanin and GMAP prepropeptide)
- HLA-DRB1 (major histocompatibility complex, class II, DR beta 1)
- CD4 (CD4 molecule)
- ABCA3 (ATP binding cassette subfamily A member 3)
- PTS (6-pyruvoyltetrahydropterin synthase)
- ATRX (ATRX chromatin remodeler)
- FBN1 (fibrillin 1)
- SCT (secretin)
- SARS1 (seryl-tRNA synthetase 1)
- CALCA (calcitonin related polypeptide alpha)
- C9orf72 (C9orf72-SMCR8 complex subunit)
- BAD (BCL2 associated agonist of cell death)
- CD14 (CD14 molecule)
- COIL (coilin)
- STAT3 (signal transducer and activator of transcription 3)
- SDHD (succinate dehydrogenase complex subunit D)
- NAV1 (neuron navigator 1)
- VHL (von Hippel-Lindau tumor suppressor)
- CHD7 (chromodomain helicase DNA binding protein 7)
- MAL (mal, T cell differentiation protein (MAL blood group))
- ERG (ETS transcription factor ERG)
- MEN1 (menin 1)
- NMS (neuromedin S)
- FAU (FAU ubiquitin like and ribosomal protein S30 fusion)
- MPI (mannose phosphate isomerase)
- HP (haptoglobin)
- NPS (neuropeptide S)
- ACR (acrosin)
- CAPS (calcyphosine)
- CAST (calpastatin)
- NLRP3 (NLR family pyrin domain containing 3)
- PRNP (prion protein (Kanno blood group))
- KCNQ1 (potassium voltage-gated channel subfamily Q member 1)
- PMS2 (PMS1 homolog 2, mismatch repair system component)
- ERBB2 (erb-b2 receptor tyrosine kinase 2)
- ACE (angiotensin I converting enzyme)
- PDGFRA (platelet derived growth factor receptor alpha)
- KRAS (KRas proto-oncogene, GTPase)
- PAH (phenylalanine hydroxylase)
- JAK2 (Janus kinase 2)
- FOXP3 (forkhead box P3)
- STX2 (syntaxin 2)
- CDKN1B (cyclin dependent kinase inhibitor 1B)
- HLA-B (major histocompatibility complex, class I, B)
- PRKN (parkin RBR E3 ubiquitin protein ligase)
- IL6 (interleukin 6)
- CAD (carbamoyl-phosphate synthetase 2, aspartate transcarbamylase, and dihydroorotase)
- GPT (glutamic--pyruvic transaminase)
- CCS (copper chaperone for superoxide dismutase)
- BRAF (B-Raf proto-oncogene, serine/threonine kinase)
- FAS (Fas cell surface death receptor)
- GPI (glucose-6-phosphate isomerase)
- SELL (selectin L)
- MPG (N-methylpurine DNA glycosylase)
- ITCH (itchy E3 ubiquitin protein ligase)
- ALB (albumin)
- FH (fumarate hydratase)
- EGFR (epidermal growth factor receptor)
- CD34 (CD34 molecule)
- SCN5A (sodium voltage-gated channel alpha subunit 5)
- MSH2 (mutS homolog 2)
- ARC (activity regulated cytoskeleton associated protein)
- BLM (BLM RecQ like helicase)
- TNF (tumor necrosis factor)
- SHH (sonic hedgehog signaling molecule)
- CAPS2 (calcyphosine 2)
- RHO (rhodopsin)
- CRP (C-reactive protein)
- IL10 (interleukin 10)
- WRN (WRN RecQ like helicase)
- PTEN (phosphatase and tensin homolog)
- PALM (paralemmin)
- C3 (complement C3)
- TG (thyroglobulin)
- NBN (nibrin)
- C5 (complement C5)
- HBA1 (hemoglobin subunit alpha 1)
- LARS1 (leucyl-tRNA synthetase 1)
- BRCA1 (BRCA1 DNA repair associated)
- KCNH2 (potassium voltage-gated channel subfamily H member 2)
- CBS (cystathionine beta-synthase)
- RIDA (reactive intermediate imine deaminase A)
